Organism: Homo sapiens
Source: miEAA, Published Diseases mature

microRNAs (329):
hsa-let-7d-3p, hsa-let-7d-5p, hsa-let-7e-3p, hsa-let-7f-5p, hsa-let-7g-3p, hsa-miR-1-3p, hsa-miR-103a-3p, hsa-miR-105-5p, hsa-miR-106a-5p, hsa-miR-106b-3p, hsa-miR-106b-5p, hsa-miR-107, hsa-miR-1180-3p, hsa-miR-1181, hsa-miR-1183, hsa-miR-1207-3p, hsa-miR-1207-5p, hsa-miR-1208, hsa-miR-122-3p, hsa-miR-1225-5p, hsa-miR-1226-5p, hsa-miR-1227-3p, hsa-miR-1228-3p, hsa-miR-1228-5p, hsa-miR-1231,
hsa-miR-1233-3p, hsa-miR-1246, hsa-miR-1247-5p, hsa-miR-1248, hsa-miR-1250-5p, hsa-miR-1251-5p, hsa-miR-1253, hsa-miR-1256, hsa-miR-125a-3p, hsa-miR-125a-5p, hsa-miR-126-3p, hsa-miR-1260a, hsa-miR-1261, hsa-miR-1265, hsa-miR-1269a, hsa-miR-127-5p, hsa-miR-1272, hsa-miR-1275, hsa-miR-1278, hsa-miR-1279, hsa-miR-1281, hsa-miR-1283, hsa-miR-1284, hsa-miR-129-1-3p, hsa-miR-1290,
hsa-miR-1291, hsa-miR-1294, hsa-miR-1296-5p, hsa-miR-1298-5p, hsa-miR-1299, hsa-miR-1301-3p, hsa-miR-1302, hsa-miR-1303, hsa-miR-1305, hsa-miR-1306-3p, hsa-miR-130b-3p, hsa-miR-130b-5p, hsa-miR-132-5p, hsa-miR-1321, hsa-miR-1324, hsa-miR-135a-3p, hsa-miR-135a-5p, hsa-miR-138-1-3p, hsa-miR-138-5p, hsa-miR-139-3p, hsa-miR-139-5p, hsa-miR-141-5p, hsa-miR-142-5p, hsa-miR-143-5p, hsa-miR-144-3p,
hsa-miR-144-5p, hsa-miR-145-5p, hsa-miR-146a-3p, hsa-miR-146a-5p, hsa-miR-146b-3p, hsa-miR-147b-3p, hsa-miR-148a-3p, hsa-miR-153-3p, hsa-miR-1537-3p, hsa-miR-1538, hsa-miR-1539, hsa-miR-16-2-3p, hsa-miR-17-3p, hsa-miR-17-5p, hsa-miR-181a-2-3p, hsa-miR-181c-3p, hsa-miR-181c-5p, hsa-miR-181d-5p, hsa-miR-185-5p, hsa-miR-186-5p, hsa-miR-188-3p, hsa-miR-18a-5p, hsa-miR-18b-3p, hsa-miR-1908-5p, hsa-miR-1911-5p,
hsa-miR-1912-3p, hsa-miR-1915-5p, hsa-miR-192-5p, hsa-miR-193b-5p, hsa-miR-194-3p, hsa-miR-195-5p, hsa-miR-196a-3p, hsa-miR-196b-5p, hsa-miR-197-3p, hsa-miR-19b-3p, hsa-miR-200a-5p, hsa-miR-203a-3p, hsa-miR-206, hsa-miR-208b-3p, hsa-miR-20a-3p, hsa-miR-20a-5p, hsa-miR-20b-5p, hsa-miR-214-3p, hsa-miR-214-5p, hsa-miR-216a-5p, hsa-miR-216b-5p, hsa-miR-217-5p, hsa-miR-218-1-3p, hsa-miR-219a-1-3p, hsa-miR-219a-2-3p,
hsa-miR-219a-5p, hsa-miR-221-5p, hsa-miR-222-3p, hsa-miR-223-3p, hsa-miR-223-5p, hsa-miR-224-5p, hsa-miR-23a-3p, hsa-miR-23a-5p, hsa-miR-24-2-5p, hsa-miR-24-3p, hsa-miR-25-5p, hsa-miR-26a-1-3p, hsa-miR-26a-5p, hsa-miR-26b-3p, hsa-miR-27a-3p, hsa-miR-27b-3p, hsa-miR-27b-5p, hsa-miR-296-3p, hsa-miR-297, hsa-miR-298, hsa-miR-299-5p, hsa-miR-29a-3p, hsa-miR-29b-1-5p, hsa-miR-29c-3p, hsa-miR-300,
hsa-miR-301b-3p, hsa-miR-302a-3p, hsa-miR-302c-5p, hsa-miR-302f, hsa-miR-30a-5p, hsa-miR-30c-1-3p, hsa-miR-30e-5p, hsa-miR-31-3p, hsa-miR-32-5p, hsa-miR-324-5p, hsa-miR-325, hsa-miR-328-3p, hsa-miR-330-3p, hsa-miR-330-5p, hsa-miR-331-5p, hsa-miR-33a-5p, hsa-miR-33b-5p, hsa-miR-340-5p, hsa-miR-342-5p, hsa-miR-345-5p, hsa-miR-346, hsa-miR-34a-3p, hsa-miR-34b-5p, hsa-miR-363-3p, hsa-miR-365a-3p,
hsa-miR-367-5p, hsa-miR-369-3p, hsa-miR-373-3p, hsa-miR-374a-3p, hsa-miR-374a-5p, hsa-miR-374b-5p, hsa-miR-376b-3p, hsa-miR-379-3p, hsa-miR-380-5p, hsa-miR-384, hsa-miR-409-3p, hsa-miR-409-5p, hsa-miR-411-5p, hsa-miR-421, hsa-miR-422a, hsa-miR-423-5p, hsa-miR-425-3p, hsa-miR-431-5p, hsa-miR-432-3p, hsa-miR-450b-3p, hsa-miR-450b-5p, hsa-miR-451a, hsa-miR-452-3p, hsa-miR-454-3p, hsa-miR-455-3p,
hsa-miR-483-3p, hsa-miR-484, hsa-miR-485-5p, hsa-miR-487b-3p, hsa-miR-489-3p, hsa-miR-490-3p, hsa-miR-491-5p, hsa-miR-492, hsa-miR-495-3p, hsa-miR-496, hsa-miR-497-3p, hsa-miR-497-5p, hsa-miR-499a-3p, hsa-miR-499a-5p, hsa-miR-501-3p, hsa-miR-502-3p, hsa-miR-503-5p, hsa-miR-505-3p, hsa-miR-507, hsa-miR-508-3p, hsa-miR-508-5p, hsa-miR-509-3-5p, hsa-miR-509-5p, hsa-miR-513a-3p, hsa-miR-515-5p,
hsa-miR-516b-5p, hsa-miR-517c-3p, hsa-miR-518a-3p, hsa-miR-518c-5p, hsa-miR-518d-3p, hsa-miR-518d-5p, hsa-miR-518f-3p, hsa-miR-519c-5p, hsa-miR-520c-5p, hsa-miR-520h, hsa-miR-521, hsa-miR-522-5p, hsa-miR-523-3p, hsa-miR-532-3p, hsa-miR-539-5p, hsa-miR-541-3p, hsa-miR-544a, hsa-miR-545-3p, hsa-miR-545-5p, hsa-miR-548a-3p, hsa-miR-548c-3p, hsa-miR-548d-3p, hsa-miR-548i, hsa-miR-548j-5p, hsa-miR-548m,
hsa-miR-548n, hsa-miR-548o-3p, hsa-miR-548p, hsa-miR-549a-3p, hsa-miR-551b-3p, hsa-miR-551b-5p, hsa-miR-552-3p, hsa-miR-554, hsa-miR-555, hsa-miR-556-5p, hsa-miR-558, hsa-miR-561-3p, hsa-miR-564, hsa-miR-570-3p, hsa-miR-571, hsa-miR-574-3p, hsa-miR-574-5p, hsa-miR-576-3p, hsa-miR-578, hsa-miR-580-3p, hsa-miR-581, hsa-miR-582-3p, hsa-miR-587, hsa-miR-588, hsa-miR-589-3p,
hsa-miR-589-5p, hsa-miR-593-5p, hsa-miR-595, hsa-miR-596, hsa-miR-597-5p, hsa-miR-598-3p, hsa-miR-603, hsa-miR-604, hsa-miR-606, hsa-miR-607, hsa-miR-608, hsa-miR-610, hsa-miR-612, hsa-miR-616-3p, hsa-miR-624-3p, hsa-miR-625-3p, hsa-miR-625-5p, hsa-miR-629-3p, hsa-miR-629-5p, hsa-miR-631, hsa-miR-633, hsa-miR-635, hsa-miR-640, hsa-miR-646, hsa-miR-650,
hsa-miR-652-3p, hsa-miR-653-5p, hsa-miR-654-3p, hsa-miR-654-5p, hsa-miR-658, hsa-miR-660-5p, hsa-miR-663b, hsa-miR-664a-3p, hsa-miR-665, hsa-miR-675-5p, hsa-miR-708-5p, hsa-miR-744-3p, hsa-miR-760, hsa-miR-767-5p, hsa-miR-802, hsa-miR-877-5p, hsa-miR-885-3p, hsa-miR-887-3p, hsa-miR-889-3p, hsa-miR-891b, hsa-miR-892a, hsa-miR-9-3p, hsa-miR-92a-3p, hsa-miR-92b-5p, hsa-miR-93-3p,
hsa-miR-93-5p, hsa-miR-934, hsa-miR-936, hsa-miR-939-5p

microRNA set: renal cancer deregulated
